T follicular helper cell differentiation
Gallus gallus, Gene Ontology annotations

The process in which a relatively unspecialized T cell acquires specialized features of a mature T follicular helper cell.

Identifier: GO:0061470
Synonyms: T-helper follicular cell differentiation
Parent terms: is a T-helper cell differentiation; is a exhausted T cell differentiation
Aspect: biological process
Evidence codes: IEA electronic annotation

Genes annotated directly (3):
- A0A8V0XN35: involved in, IEA
- ASCL2 (achaete-scute family bHLH transcription factor 2): involved in, IEA
- PIK3R1 (phosphoinositide-3-kinase regulatory subunit 1): involved in, IEA
